GO term: proton-transporting V-type ATPase, V1 domain
Species: Candida parapsilosis CDC317
Database: Gene Ontology annotations
Description: A protein complex that forms part of a proton-transporting V-type ATPase and catalyzes ATP hydrolysis. The V1 complex consists of: (1) a globular headpiece with three alternating copies of subunits A and B that form a ring, (2) a central rotational stalk composed of single copies of subunits D and F, and (3) a peripheral stalk made of subunits C, E, G and H. Subunits A and B mediate the hydrolysis of ATP at three reaction sites associated with subunit A.
Identifier: GO:0033180
Parent terms: is a proton-transporting two-sector ATPase complex, catalytic domain; part of proton-transporting V-type ATPase complex
Child terms with annotated genes: vacuolar proton-transporting V-type ATPase, V1 domain (1)
Aspect: cellular component
Evidence codes: IEA electronic annotation

Genes annotated directly: part of, IEA (4):
- VMA5 (H(+)-transporting V1 sector ATPase subunit C)
- TFP1 (H(+)-transporting V1 sector ATPase subunit A)
- VMA7 (H(+)-transporting V1 sector ATPase subunit F)
- VMA2 (H(+)-transporting V1 sector ATPase subunit B)

Further genes annotated to more specific terms (1):
VMA13
